Curated gene-disease associations, DisGeNET
Organism: Homo sapiens

Neuropathy: TFG
Neuropathy ataxia and retinis pigmentosa: ATP6
Neuropathy, Distal Hereditary Motor, Type VIIA: SLC5A7
Neuropathy, Hereditary Sensory And Autonomic, Type IIB: RETREG1
Neuropathy, Hereditary Sensory, with Spastic Paraplegia, Autosomal Recessive: CCT5
Neuropathy, Painful: HMGB1, THBD
Neuropathy, hereditary motor and sensory, Okinawa type: TFG
Neuropathy, hereditary motor and sensory, Russe type: HK1
Neuropsychiatric Systemic Lupus Erythematosus: FCGR3A, FCGR3B, ITGAM
Neuroretinitis: CRH, NDP
Neurotmesis: NOS1, P2RX3
Neutral Lipid Storage Disease with Myopathy: PNPLA2
Neutropenia and hyperlymphocytosis with large granular lymphocytes: STAT3
Neutropenia, Nonimmune Chronic Idiopathic, Adult: GFI1
Neutropenia, Severe Congenital, Autosomal Dominant 2: GFI1
Neutropenia, Severe Congenital, Autosomal Recessive 4: G6PC3
Neutropenia, Severe Congenital, X-Linked: WAS, WRAP53
Neutropenic colitis: TCN2
Neutrophil Immunodeficiency Syndrome: RAC2
Neutrophilia, Hereditary: CSF3R
Nevi and Melanomas: BAP1
Nevi flammei, familial multiple: GNAQ
Nevo syndrome (disorder): PLOD1
Nevus: PLA2G6, MTAP
Nevus Sebaceus of Jadassohn: HRAS, KRAS, NRAS
Nevus comedonicus: NEK9
Nevus sebaceous: KRAS, HRAS, NRAS
Newborn physiological jaundice: NR1I2
Newfoundland Rod-Cone Dystrophy: RLBP1
Nicolaides Baraitser syndrome: SMARCA2, NBN
Niemann-Pick Disease, Type A: SMPD1
Niemann-Pick Disease, Type B: SMPD1
Niemann-Pick Disease, Type C: NPC1, LIPA
Niemann-Pick Disease, Type C1: NPC1, LIPA
Niemann-Pick Disease, Type D: NPC1, LIPA
Niemann-Pick Disease, Type E: SMPD1
Niemann-Pick Diseases: SMPD1
Night Blindness, Congenital Stationary, Autosomal Dominant 1: RHO
Night Blindness, Congenital Stationary, Autosomal Dominant 3: GNAT1
Nijmegen Breakage Syndrome: NBN
